Gene set: t59-kidney_male_8w
Species: Rattus norvegicus (genes given as human orthologs)
Database: Harmonizome dataset MoTrPAC Rat Endurance Exercise Training
Description: rat tissue sample identified by [tissue]_[sex]_[age in weeks] (Molecular Transducers of Physical Activity Consortium)
Set type: tissue sample
Association: gene-tissue sample association by differential expression of gene across tissue samples
Measurement: gene expression by RNA-seq

High expression (52):
- TTC6 (tetratricopeptide repeat domain 6)
- P2RX5 (purinergic receptor P2X 5)
- FANK1 (fibronectin type III and ankyrin repeat domains 1)
- LPAR4 (lysophosphatidic acid receptor 4)
- UBASH3A (ubiquitin associated and SH3 domain containing A)
- RASGRF2 (Ras protein specific guanine nucleotide releasing factor 2)
- HES2 (hes family bHLH transcription factor 2)
- DNAJB13 (DnaJ heat shock protein family (Hsp40) member B13)
- NDN (necdin, MAGE family member)
- FAM110B (family with sequence similarity 110 member B)
- CCDC73 (coiled-coil domain containing 73)
- HINFP (histone H4 transcription factor)
- ASIC4 (acid sensing ion channel subunit family member 4)
- TREM2 (triggering receptor expressed on myeloid cells 2)
- DHX8 (DEAH-box helicase 8)
- PRR7 (proline rich 7, synaptic)
- RET (ret proto-oncogene)
- KCNN2 (potassium calcium-activated channel subfamily N member 2)
- SLC36A2 (solute carrier family 36 member 2)
- CFAP43 (cilia and flagella associated protein 43)
- EPB42 (erythrocyte membrane protein band 4.2)
- FOXP1 (forkhead box P1)
- CACTIN (cactin, spliceosome C complex subunit)
- POSTN (periostin)
- CCN6 (cellular communication network factor 6)
- CELF5 (CUGBP Elav-like family member 5)
- CLEC4E (C-type lectin domain family 4 member E)
- CDCA7 (cell division cycle associated 7)
- NIPAL4 (NIPA like domain containing 4)
- CAPN8 (calpain 8)
- RGS22 (regulator of G protein signaling 22)
- WNT10A (Wnt family member 10A)
- TREML1 (triggering receptor expressed on myeloid cells like 1)
- ZFHX4 (zinc finger homeobox 4)
- ZGRF1 (zinc finger GRF-type containing 1)
- EPOP (elongin BC and polycomb repressive complex 2 associated protein)
- CCDC78 (coiled-coil domain containing 78)
- PCDH19 (protocadherin 19)
- LUM (lumican)
- GADD45G (growth arrest and DNA damage inducible gamma)
- GLI2 (GLI family zinc finger 2)
- TNFSF9 (TNF superfamily member 9)
- RAB26 (RAB26, member RAS oncogene family)
- FGF22 (fibroblast growth factor 22)
- NRCAM (neuronal cell adhesion molecule)
- CFD (complement factor D)
- ARHGAP20 (Rho GTPase activating protein 20)
- CSGALNACT2 (chondroitin sulfate N-acetylgalactosaminyltransferase 2)
- SOCS5 (suppressor of cytokine signaling 5)
- TMEFF2 (transmembrane protein with EGF like and two follistatin like domains 2)
- TAS1R3 (taste 1 receptor member 3)
- ACAP3 (ArfGAP with coiled-coil, ankyrin repeat and PH domains 3)

Low expression (26):
LRTOMT SV2B HAPLN3 ROBO4 MILR1 PCDH20 RYR3 SLC25A25 CAPS2 SLC44A5 TMC5 BUB1B FAM161A ITPKA CCT8L2 CCDC180 HROB BAALC STAC FAM199X SGCD PCDHB9 PHAF1 MAP7D3 SGPP1
GTF2A1L
